Transcription factor: DOF6 (AT3G45610) (part 3 of 5)
Species: Arabidopsis thaliana
Database: AGRIS AtRegNet

DAP-seq targets, PMID 27203113, continued:
AT5G14495, AT5G05795, AT1G17345, AT1G63520, ALN, AT1G43835, AT5G49334, AT4G37608, PRXCB, AT5G05190, AT1G10660, AT1G10095, AT2G33160, ARF6, AT1G27530, AT2G46662, AT3G52580, AT3G44450, AT1G34904, SYP112, AT2G24700, AT2G29660, AT5G61560, CYCA3;4, AT1G48610,
AT1G04790, AT1G35270, PIF7, AT5G39410, APK, DAR5, AT2G01130, EHD2, AT1G04150, RAC2, NHX6, IQD26, RNS3, AT5G18460, RUP2, MUG1, AT1G66870, AT5G22990, AT5G10990, AT5G62360, CLH2, AT3G27900, AT1G20730, AT3G13950, PPC1,
AT2G21510, AT3G24780, AT3G30214, AT3G43500, LOX3, PP2-A10, AT5G53090, AT3G44950, AT5G28888, PKP-BETA1, AT4G28780, AK-HSDH II, AT1G77280, BOP1, XTH10, SHOC1, SPHK2, AT5G18190, AT3G29634, AT4G38950, BPM2, AOP2, AT3G44935, WRKY9, AT2G26190,
AT1G54575, MYB14, AT5G17980, NRPB8A, AT2G32360, AT1G73860, GLU1, ABCG24, XTH31, NTRB, PELPK2, AT2G17556, AT2G20030, AT3G42780, ULT1, AT3G07280, AT1G67820, TRO, CPK5, AT5G35960, PCR11, AT3G25990, FKF1, AT2G30940, MIR161,
HSPRO2, GT18, AT5G05350, AT1G49210, AT1G18700, SEOR1, AT5G39850, CSLD5, PG1, DUF6, LDA, AT5G60590, AT2G04680, AT2G47360, CRC, SCPL19, AT1G32090, AT4G36700, AT5G39490, FRU, AT5G24890, AT1G09510, TLP-3, AT3G42940, AT2G34190,
AT4G06571, NF-YA5, AT4G01590, AT3G32475, MTACP-1, AT3G10585, NADP-ME2, AT3G32387, CCH, NF-YA9, XPB1, CFIM-25, AT3G49050, AT1G43723, AT1G02630, AT1G35290, AT5G53750, AGL21, AT5G18740, AT1G33100, AT1G30060, AT2G01008, AT1G22882, NAKR3, AT4G20030,
AT3G16280, RGLG2, AT1G52270, IDD2, AT4G27360, AT4G00130, AT5G01732, AT5G44894, LPAT3, SS2, NRPA2, AT3G61410, AT5G26330, AT5G04610, PTI1-4, IRE1-1, TPS11, PEX12, MIR172c, AT5G01760, AT1G59800, AT3G42160, MIR159b, AT5G45745, AT3G24518,
AT1G77930, SERK1, AT2G38970, AT1G30660, AT3G22570, AT2G43730, SMAP1, ATBETAFRUCT4, AT5G53850, AT5G28560, AT3G42256, AT1G75890, AT4G13050, AT2G29679, AT2G28120, AT5G36990, AT1G66760, AT2G42360, AT1G09730, UMAMIT8, IDD14, BON3, AT1G74240, AT2G33400, AT3G55860,
NF-YB10, AT3G43570, AT4G08096, MEE55, AT3G21040, ECT3, AT3G13190, AT3G17400, TPLATE, AT4G00530, AT2G28570, UBP1A, HMG2, AT1G32928, FAS2, AT5G16110, ACT7, XRN4, AT1G26790, AT5G46490, TBL32, AT3G45540, AT2G34357, HBP1, AT1G75620,
AT3G03510, LRP1, TBL2, PUM9, AT2G39850, AT5G16800, ECA3, AT3G47160, AT5G04810, AT2G33360, AT5G42610, AAE3, AT5G17830, AT5G23830, AT3G55720, ENDO5, AT1G66235, AT4G14920, AT1G61350, AT1G60330, AT3G22490, AS2, DMP1, ATM1, AT2G23171,
AT1G04290, AT3G25727, PIP5K3, AT5G59130, SPK1, AT5G15750, RLT2, AT4G11393, AT3G57000, DRNL, AT3G44970, DRM2, AT3G18470, EICBP.B, AT5G44720, AT3G42550, AT1G70030, AT5G41350, AMSH1, AT2G05500, AT1G09170, AT2G19420, AT3G22620, AT3G07720, AT1G43997,
AT2G31850, GPAT6, AT3G15670, AT4G14460, AT3G13310, BEL10, AT4G29600, AT2G45300, AT5G22160, AT5G29975, AT1G05805, KUF1, GDU7, ALB3, AT3G59190, GMII, Tudor2, PYRD, ACLB-1, AT3G11560, AT2G19540, PRMT7, AT4G39380, AT2G31670, AT5G51770,
AT5G67411, AT2G20940, AT1G20132, AT2G44930, AT5G54130, SRF2, HDG7, AT4G18150, RBP47B, AT5G24318, AT3G19540, HSFA6B, AT3G26747, AT1G52700, AT4G35530, AT3G06450, AT1G61740, GA3OX1, AT3G60670, NPGR2, AT2G38610, AT5G59470, AT5G09210, TBL26, AT1G24600,
AT4G37520, AT3G14517, AT5G23155, AT3G47130, AT2G35360, OHP2, AT5G66420, AT1G48870, AT1G10610, SPL7, AT5G12190, PCN, NRPB2, AT5G61090, PUB43, AT4G15610, AT1G47860, AT3G01310, ZW18, NAC075, AT4G14743, AT4G08270, AT3G23960, AT2G20453, AT1G72220,
CDT1, HD2C, AT5G45760, AT2G18530, AXR1, AT3G09080, AT3G29077, AT1G43120, RHL1, AT3G16070, AT1G60995, NIT3, IAMT1, AT1G60590, SPI, AT1G69526, AT5G17500, AT3G47380, HEMA3, ATCES1, AT5G26320, HA3, AT2G46915, AT4G00780, AT5G46550,
AT2G03935, TCP9, AT3G33058, SWEET8, AT5G57710, AT1G14130, AT3G57960, SERK5, AT5G17760, FLA5, AT4G11120, MDAR1, AT5G01460, BBX15, MYB72, BZIP53, AT2G35738, AT5G24320, AGY1, AT3G03560, PP2-B15, AT2G10253, SHM3, GORK, TIM,
AT1G53050, YUC3, AT3G23200, AT4G08540, AT1G32930, AT5G35756, AT3G11680, CIPK23, AT4G01897, CYP722A1, AT3G62529, PFK1, AT1G09160, CCR1, FLA2, AT1G53625, ERD2, AT5G05790, sks13, AT5G23110, AT2G40520, SLK2, DUF2, AT2G20100, GSTF3,
NUFIP, OFP8, SUVR5, AT5G04880, ASML2, AT1G13970, AT3G07950, AT4G35270, AT1G70810, IQD30, AT5G21378, AT4G19720, AT5G41761, TAF2, AT1G72140, AT1G12830, AT1G04330, AT1G30290, AT5G23760, AT3G44710, AT4G34600, MAPKKK15, AT4G26675, NF-YB8, RGXT3,
ATKRS-1, AT5G28605, AT4G30350, AT1G06360, AT2G34355, BT5, AT2G26695, AT4G16162, PYL13, AT1G47900, AT2G32160, SEC1A, PIR121, AT1G49050, LCR60, USPL1, AT5G35970, AT5G45113, AT5G60805, AT1G28400, AT5G26730, AT4G11375, AT5G35540, AT1G05950, AT3G60238,
AT1G59780, HP6, AT4G18870, TPR10, RKD5, AT4G04525, PGLP2, LRR XI-23, AT1G80530, AT5G55340, AT4G37235, AT4G30690, AT3G57810, AT1G32780, GATA12, HLS1, NHL1, RH1, AT3G52360, AT2G11640, AT2G14160, IBR5, AT1G08350, AT1G62305, CRU3,
KNATM, AT3G30345, AT1G80540, AT2G23960, EMF2, ZPR3, AT4G24420, AT5G38750, AT2G03958, AT1G08050, ChlAKR, BBX30, AT3G59740, RPS2, AT5G18230, JMT, AT2G33845, NAC080, AT2G06560, AT1G78450, UGT78D1, AT3G22022, AT5G09462, AT2G31490, AT5G27920,
AGAL2, AT1G65690, RNR2A, AT3G42837, AT1G64870, TRFL6, WRR4, AT4G22900, AT3G44820, AT1G44920, HYR1, AT4G06538, AT5G40860, NHX1, AT3G19030, RGF7, RbcX1, 5-FCL, TEJ, DRP5A, PP2-A12, PUB22, AT4G15140, AT4G01960, INO80,
AT5G49448, EMB2785, AT1G03340, AT3G14240, OBP3, PIN8, AT1G32520, AT5G59390, CDKB2;1, AT3G10845, AT1G44990, AT2G34290, PSS1, LBD29, AXR4, FDM4, AT1G77910, AT1G12660, AT5G26262, AT1G36390, AT5G01200, AT5G43420, AT5G12970, AT4G13000, PDIL1-5,
AT4G04960, AT1G35143, AT1G28630, IRT1, AT2G22180, AT1G24570, AT3G17260, AT1G72270, BZS1, RSL4, AT1G18440, VPS60.1, AT3G32894, AT4G20220, ABCB1, AT1G69860, AT5G35945, AT1G47730, AT1G67460, AT2G11240, AT5G04350, ROC5, SD1-29, AT5G18130, AT5G10310,
AT3G43960, AT5G62800, UBC29, RAT5, XTH17, AT1G56630, AT5G65500, CYCD3;2, AT4G17240, BBD1, AT2G37470, ATGP4, NAC012, NAC085, AT2G16200, AT2G36200, AT5G39430, AT1G62250, AT1G52695, AT3G03880, TXR1, AT3G48515, HB2, UBC6, WOX2,
XCP2, AT1G19500, AT4G12410, AT1G27210, sks17, CHX23, WRKY14, CYTC-1, RE2, PAO2, AT4G08593, AT2G40130, AT1G71870, AT1G44030, AT4G08176, AT4G18530, AT5G37240, FANCM, AT2G32000, AT4G21880, ARAC9, AT5G15670, TRA2, AT1G30320, AT5G18650,
BIP3, TRM18, BIP1, AT5G09850, AT4G24025, AT5G20110, SUT4, NRPC2, AT2G26690, NAR1, AT2G07704, AT1G22040, ABCC8, SERAT2;2, PDX1.2, AT2G26267, PUM3, AT1G54955, ABCB2, STP2, AT4G16380, AT3G46190, HA11, AT3G17490, ABCB9,
AT3G29260, AT1G66100, AT4G33850, SWAP70, SAG29, ABCB17, TCP20, AT1G75210, AT5G63260, AT4G37409, AT2G13830, AT4G28840, RR10, AT2G32450, AT3G24460, AT3G48425, MLP165, AT2G26270, MIR863, AT5G11960, AT3G20155, AT5G33070, AGP31, AT3G17340, AT3G32917,
AT3G61920, BZIP61, PERK3, TCP16, AT5G17340, LOL2, AT4G30100, AT2G42100, TAA1, AT1G11220, AT2G36720, ULP1D, ALY1, AT2G20724, AT2G30540, ABCB22, AT1G26799, AT4G18630, AT1G34030, AT5G41140, AT5G55830, MSH3, RPN10, AT1G07210, AT1G23074,
AT5G51670, AT3G30416, ATK5, ABCE2, UNE12, AT3G17920, AT1G31040, AT4G19580, AT3G29570, GRF11, AT2G31590, AT1G37037, AT5G53690, AT2G15240, AT5G28090, UMAMIT14, AT4G13530, AT2G24625, AT4G13100, UBP23, AT4G16563, PDV1, AT3G26590, NAC101, AT3G11280,
AT3G55940, PDCB1, WRKY75, HSL1, AT5G11010, AT5G25210, AT5G44350, AT1G78890, AT1G27385, AT3G17450, AT2G05540, AT2G24300, ENODL21, AT5G60650, AT1G02290, AT4G03695, AT4G19950, REM1, AT1G31780, THY-1, AT4G31740, AT3G29060, AT1G69900, AT1G65295, WRKY27,
AT1G68905, GPAT5, AT5G48500, ATLIG4, AT2G43120, AT3G42203, AT1G14315, AT5G40545, CRF1, AT2G16535, AT1G64195, AT4G09040, AT5G12150, AT4G38670, MPK1, AT1G67240, ITPK4, AT3G59590, MSRB7, BGLU28, AT2G06400, AT5G61470, AT4G34420, AT4G31880, AT1G52825,
SCL13, MOR1, AT3G60110, MYB36, TMN6, AT4G06477, AT5G53020, AT5G66840, CSY5, AT3G04490, PID2, AT4G37950, HVA22C, AT5G12950, LTL1, EDA3, AT2G02050, AT3G28918, AT5G51260, AT1G55050, RPL12-B, AT5G43400, emb1379, AT5G58030, AT3G29774,
AT2G47440, AT5G59070, AT4G14200, AT1G61160, PP2-A8, AT2G07640, SKB1, AT5G41020, AT2G40480, AT1G70400, AT3G51290, NRPB3, PYL2, AT3G58610, AT2G26520, BON1, MIR849, AT2G36710, MSS3, GA1, TT12, AT1G42480, AT1G03365, AT3G21810, AT1G55550,
AT3G29690, AT1G12960, TGH, AT4G01460, AT1G12620, AT5G50180, AT4G24790, AT2G42835, AT1G80750, MAKR5, AT1G22110, PP2-B1, AT5G28500, ENP, TRM4, LCR, GC1, AT4G24015, emb1027, AT5G07020, AT3G62010, AT5G21910, FAR8, STM, KCS12,
4CL8, MIR405d, RSL1, AT2G28200, OFP2, AT3G30859, AT1G61730, AT4G05260, AT5G42210, LPPbeta, AT4G39970, AT4G00070, AT1G29730, AT1G70120, RAC10, AT2G18150, AT3G46770, AT2G33509, AT5G65860, VAMP725, AT5G51195, AT5G33280, AT3G01870, PMAT1, AAE16,
DREB2A, AT4G06557, AT5G38260, AT1G09665, SGP2, AT4G18930, AT4G00124, REV, AT3G57500, AT2G37195, AT5G08075, AT5G55980, THO7, IMPA-5, AT1G58643, NIK1, CCP2, TMKL1, AGP25, AT5G18260, AT1G54020, AT2G23142, SSP5, PFD1, AT1G78170,
MAN7, AT4G35370, AT4G16500, AT1G62410, ATK3, AT2G42920, AT2G41640, FBH4, AT1G70380, AT1G40091, AT4G39235, AT1G48490, AT3G31365, AT5G17850, AT1G33740, RGTB2, AT3G30390, AT2G13450, RR22, AT4G20040, XERICO, AT4G29548, ACR8, UGT72E2, AT2G27140,
AT5G11820, AT4G36270, NF-YA2, AT2G47720, AT2G16140, MYB65, AT5G23665, GBF2, AT3G09430, AT1G18660, MRPL11, AT3G46370, AT3G16851, ACA11, ACDO1, AT5G60978, ATL43, AtCDC48C, AT2G22795, AT1G18210, AT5G10800, TSK, PYRB, AT5G60700, CLE19,
AT5G55570, AT5G28698, ANX1, AT4G01895, AT1G06840, AT3G07920, AtIPCS1, AT3G22070, LHT1, EPS1, AT2G42470, AT3G29595, GATA23, AT2G05294, AT4G36980, AT5G38975, IRX14, PIRL5, VAD1, AT4G00250, RUB1, AT3G59260, DJ1A, AT1G14455, MAF5,
AT2G17760, AT3G32115, AT5G39980, AT1G03687, AT5G62780, UMAMIT11, ROC7, AGL6, AT3G50337, AT1G14590, AT4G18970, AT4G30790, AT1G30945, AT3G53490, PRP40A, AT1G27595, TRM24, AT2G11040, AT3G62455, AT5G59990, FRB1, AT2G26380, AT1G41840, AT2G43160, AT5G55856,
AT1G77290, AT3G44760, AT3G52110, PAO5, GIS, ATH1, AT1G62880, ERF8, EGY1, CRLK1, AT4G14470, AT4G09090, AT2G17970, ADNT1, SEC8, CYP71B19, AT3G14380, PBRP, AT4G07470, AT1G64235, PAP26, AT2G03932, CHX20, AT3G59720, AT4G37280,
AT5G60010, VLN3, AT5G26673, GA2OX4, MIR395d, AT5G12360, TGA9, AT2G31820, AT2G28590, AT5G64690, AT2G16225, AT5G66560, KRP6, AT2G15160, BGLU19, SK19, GTG2, AT4G24860, CYP702A8, AT5G10650, LNG2, CYP94D1, AT1G67950, ROXY1, PAD3,
AT2G07215, AT1G59630, AT5G46645, AT1G04425, DEG6, EMB3006, AT1G26921, AT3G62460, AT1G78030, AT2G44820, AT4G29920, AT1G28090, PUB12, CID4, PHI-1, Phox4, ST4A, AT5G28927, AT1G44740, AT3G17800, AT1G27860, AT5G25310, GLR2.4, AT1G08890, AT3G54200,
AT3G13000, POP2, AT5G54661, PRL1, AT2G43445, AT4G15953, AT5G61412, AT4G29090, AT1G02460, AT3G13610, NCED5, AT2G44770, LUP2, AT4G10650, KUP5, LCR35, AT4G38120, AT2G45500, emb1187, AT1G20135, AT3G19200, AT1G57600, AT3G51950, CKL6, AT1G29450,
AT5G29807, AT1G23770, AT1G43150, AT4G11750, AT3G33201, AT4G12825, AT2G01560, AT5G10625, AT3G57590, AT5G42690, AT1G53860, AT5G13485, AT5G48460, SARD1, AT2G18196, AT1G50590, AT4G03376, PPa5, AT5G08430, AT4G32970, AT5G18755, AT1G50130, LCR30, AT5G54560, AT3G59040,
AT2G33010, AT2G29510, AT2G14660, P5CS1, AT1G77890, MYB81, AT3G58290, AT4G08340, PSRP4, MYB102, AT4G13360, FSD1, AT1G50820, AT4G06676, BRCA1, WRKY70, AT1G58265, AT5G42635, CLE9, AT3G57120, FMO GS-OX3, ZW2, UNE9, CERK1, BAM4,
BRG2, CB5-E, AT2G03850, AT1G27580, AT3G22945, RR23, AT4G03130, AT2G37440, AT4G26130, AT3G16220, sks5, AT4G31280, MYB7, AT2G06080, AT1G63950, AT3G20557, AT4G05497, MYB26, SULTR1;3, AT1G02710, AT5G51930, AT4G24700, WR3, AT5G56440, AT2G28990,
PRK2A, AIRP2, AT1G38149, AT4G13200, PDE340, AT1G70870, AT1G31175, AT3G06270, AT2G41980, AT1G10650, AT2G42030, ENGase85A, AT4G27660, BPS2, AT2G05590, AT4G37850, AT5G41401, GulLO6, GLX2-5, OEP16-1, AT4G11400, CIP111, HMGB5, AT2G19700, AT5G55670,
AT1G51172, AT1G02890, AT3G32180, AT4G21890, AT5G23890, AT1G03720, AT1G17285, AT3G30211, VLN4, AT2G40980, AT1G30260, AT1G66173, AT5G30428, AT5G54030, VIM5, AUX1, AT5G55950, AT4G14020, MLO8, UMAMIT42, GSL1, AT2G24395, AT1G57610, URED, AT3G03726,
RPS6, AT5G47700, AT4G14900, AT1G65510, AT3G48208, AT3G52320, AT4G29100, AT1G77260, FLA17, GA3OX3, CYN, OZS1, MYB2, WRKY39, AT1G63105, DGK2, AT3G23900, CLE41, AT3G60560, LCR19, AT4G00350, GLIP7, ETFQO, AT2G38680, AT4G10730,
AT1G07440, AT4G09770, AT5G50410, AT1G28570, SCPL45, AT5G48220, ZFP11, AGL12, AT3G20966, OXA1, SK8, ABCG5, AT4G13030, AT5G11660, SNRK2.10, AT5G24000, AT3G28040, alpha-ADR, NAM, AT1G77655, AT3G63480, TOC34, AT5G28860, AT3G45555, AGL48,
BNQ2, VAT1, AT1G01260, AT1G62420, RALFL28, AT5G34930, FAS1, RALFL29, AT1G31900, AT5G25490, AT1G04900, GUS1, AT1G12380, WPP3, AT3G22100, AT5G09460, AT3G59320, SHB, AT2G05920, AT4G34690, BETA-OHASE 1, AT5G50115, AT1G32390, BIM1, UBP5,
AT4G16790, LrgB, AP4.3A, TIM10, SPS3F, SP1L2, AT1G44020, AT3G17100, AT2G16050, AT3G17998, AT4G04150, AT1G44790, AT5G05960, AT5G53730, AT1G41825, AT1G16870, AT2G25690, MYB86, VPS26B, scpl28, PIN6, HB-1, AT4G11910, AT1G63430, COBL2,
GDU6, AT5G19473, HDG10, BG5, AT5G04160, AT2G24020, AT5G53700, AT4G18335, AT3G59180, MIR394a, CYP71B8, HMT-1, AT4G03923, OBP1, AT2G03420, NAS4, AT5G28765, AT5G20045, FBH2, TIM9, CKX3, SYP132, sks18, RALFL24, AT3G59340,
AT5G42910, MEE13, AP3, AT4G17140, PRE5, RPK2, PUR4, AT4G24840, AT4G08830, ROPGEF3, AT3G49100, AT5G57400, HDG3, AT1G64510, AT2G28085, AT5G43066, AT5G54710, AT2G22080, AT5G32404, AT4G15020, AT2G05632, IQD3, AT5G59360, AT2G27590, AT5G63135,
GATL7, AT3G16880, AHL22, PUB45, SDD1, AT2G45060, AT1G19000, MEE15, AT2G03810, MYC3, UMAMIT20, AT5G54210, AT2G27870, AT1G26761, AT1G18770, AT2G06880, AT5G37310, AT5G28237, AT1G22570, AT4G36970, TOC75-IV, MIR396a, AT1G53400, WRKY32, AT1G57765,
AT3G28200, AT1G55260, NAC028, AT5G28487, PIN4, NIP3;1, FWA, DOT5, AT5G38100, PSD1, AT5G35926, AT5G28910, NAC062, AT1G71695, TPPF, TUA6, AT4G12160, AT5G08480, AT4G21605, DAR7, AT1G01490, AT4G08395, NRPE7, SIP2, AT5G25530,
CYCD3;3, AT5G48020, GALT1, AT5G06330, AT5G19480, HIPP25, AT4G21903, KAC1, KCS10, AT1G15370, QSOX1, AT2G04770, PI-4KBETA2, AT2G07090, AT1G49200, SK3, AT3G28330, AT3G47910, AT5G09461, AT4G11211, WRKY30, SMU1, AT2G37900, GRP2B, AT1G31258,
KUP9, AT3G49030, AT1G09460, BAT5, AT5G46500, PROPEP5, iqd15, SIM, HEME1, CYCT1;1, GRF13, AT1G44010, CYCB2;4, AT1G43310, AT1G43920, MCM5, JOSL, AT5G41640, CVL1, AT4G08190, ATTPS6, GSTL1, RTFL21, AT2G04050, AT4G07696,
AT4G39345, AT3G03270, AT4G19220, AT1G72200, EMB2279, AT1G14770, HSFA1D, AT4G03090, PID, AT1G23240, RS41, AT5G41720, AT2G28580, AT5G07322, PFK5, AT2G16460, AT2G03180, BPC3, PHOT1, MIR416, AGL24, TLP4, PES1, AT2G34330, G3Pp5,
ARL, HDA15, AT5G06730, AT1G54095, AT3G22436, DIR1, COP1, TRN1, AT5G57910, AT1G23440, AAE15, AT2G43480, RHS17, AT4G07583, AT1G55200, RLP46, AT1G31250, LON1, AT1G56130, SCRL21, AT5G54067, CYP77A4, AT1G76880, NSF, ATM,
AT1G80940, AT5G22430, IRX15-L, AT2G28150, AT1G30030, AT4G03030, AT5G42220, AT3G12320, AT4G31350, AT5G22210, SVL5, AT3G50050, AT5G18550, AT3G53100, UMAMIT29, TIC110, AT2G34750, UMAMIT12, AT5G27900, AT5G46430, AT1G16950, XTH4, AT2G14870, HAOX1, DYL1,
AT1G19530, AT3G28260, AT1G22060, AT1G70500, CRK41, CPI1, emb1129, AT2G46780, AT2G28330, BIGYIN, AT3G06340, AT2G25130, AT3G22160, AT3G19890, AT1G24388, AT5G53080, WRI4, AT4G06658, AT4G16155, ZFWD1, SUS4, ERF9, PFK7, AT2G36350, AT1G57790,
AT1G43820, AT1G55170, PRMT6, TMN7, AT2G47560, AT1G49610, AT4G15720, PDAT, AT5G04550, AT4G31100, AT3G29771, MIR862, BG_PPAP, AT5G41685, SUVH9, AT3G25210, AT4G11440, PBE1, SLAH1, AT1G63480, SHA, AT5G05220, AT1G64760, AT3G54450, AT5G56380,
AT1G29740, AT2G25735, AT4G36520, AT1G04300, UGT74F1, AT2G46690, PFK6, SPX2, AT1G11670, AT1G35600, AT2G34280, CIPK4, AT3G10180, AT1G57906, UGT85A7, AT2G30710, AT5G59105, AT3G21950, AT4G30600, AT5G23850, AFR, CHX9, AT3G06520, AT1G15757, UBQ14,
AT5G57200, MIR418, AT1G58010, AT-HSFB2B, HMA2, AT2G28810, FHL, AT1G13670, ABCC5, AT1G06960, AT5G59050, FRS7, AT4G08071, AIM1, AT1G23070, UTR2, NSP5, AT5G36296, AT1G47278, AT2G38150, AT3G02280, IQD13, AT4G35850, AT4G15430, LOG1,
ILR1, SDR5, AT3G33530, AT5G06278, AT1G11185, RABA2D, AT2G03790, AT1G80140, AT2G16450, AT1G48980, AT4G39040, AT5G41765, AT2G14180, AT3G19370, AT1G78995, AT5G14230, AT1G53980, TBL34, PAP1, AT1G75090, AT3G23300, AT5G09570, AT5G63060, CLL1, EXO84B,
PLA2-ALPHA, AT5G01715, ROP9, IPT3, AOC4, AT2G31370, AT2G22050, FTSH12, HAF2, AT2G40400, THO2, AT3G48205, AT5G37475, DIR6, AT1G14580, AT4G26620, AT1G09580, AT1G75760, AT3G03341, CSA1, AT5G17410, AT4G34140, AAP5, PDF2.5, GLTP2,
AT2G06562, AT3G50651, AT1G07990, HB17, VPS41, HSC70-1, AT2G05970, AT5G58120, AT1G05785, AT1G23830, ADA2A, ILL1, AT4G15120, AT5G27950, AT5G41740, CPK34, SGF29a, AT1G70630, VAMP713, ROPGEF13, PGL1, AT3G25700, AT4G02910, AT4G32050, AT2G14190,
RBR1, CH1, NTT, AT1G35330, AT2G02210, HVA22G, G4, GATA20, AT3G52740, AT1G61097, AT1G33300, SRC2, AT2G07835, AT1G19420, AT4G13150, AT5G55560, PLR1, RR3, WIN1, SPL9, AT4G31260, AT2G27480, SAG20, G6PD2, AT4G30400,
NRPE5, E1 ALPHA, AT3G59610, AT5G67340, AT1G14340, AT2G21680, PHS2, AT3G60310, AT2G39782, AT4G20200, DDF1, AT5G27550, GRP3S, AREB3, AT5G62770, PUM7, EMB2656, AT1G51050, AT2G27570, AT1G36050, CPR1, AT5G38840, AT4G19150, DUF4, COPT4,
TIP1;3, AT5G17100, AT1G25375, RUS4, AT2G28280, TOZ, AT2G04925, AT4G15390, HS1, AT2G19360, AT1G09130, AR401, AT3G60320, ALDH10A8, AAP3, AT4G04313, GSTU11, SCPL32, AT1G78095, AT2G16990, AT1G61600, KCS4, AT1G52190, AT1G11210, AT3G16800,
AT5G55750, AT5G50000, AT5G25230, AT1G52320, ATL5, ARF3, AT2G30115, AT4G08490, RALFL22, AT5G55140, AT3G31960, AT5G27860, GLX2-1, SP1L5, AT3G47210, AT5G29026, ATCHR12, AT5G66930, AT5G41940, AT2G25920, MMT, AT1G16790, BLI, AT3G07185, CIPK21,
AT1G21065, AT1G36350, LCR31, AT3G44220, FBR12, AT5G25240, NAC045, GRP-3, GATA26, AT3G15650, AT5G46295, BRK1, HB51, QWRF4, GSTU27, SDR1, AT5G13560, BGLU6, AT5G10980, AT5G30406, AT5G38340, AT4G18422, WOX14, AT2G30840, AT4G14548,
DDI1, AT5G29613, PUP2, NGA3, AT4G04670, AT1G15840, AT5G57860, AT4G23970, AT1G13360, DCL4, AT2G40110, AT4G17100, AT5G01170, AT1G43575, AT2G31940, AT4G13263, AT3G01660, HINT 2, AT2G39950, GAD4, AT3G45851, AT5G44440, AT3G42970, AT1G29820, AT2G07791,
HMGS, AT5G38570, AT5G49690, AAE11, AT1G36290, AT2G30850, AT4G31860, SFP2, CLE27, LP1, AT3G17940, KCO2, AT4G10655, AT2G10020, AT1G62970, AT1G70420, XTH28, emb1644, GASA3, AT3G06160, RTNLB3, AT1G44970, AT1G77122, PIP, AHL19,
AT1G56540, MIR160a, DIN10, AT5G43150, SPS1, SYP42, AT1G13230, AT3G62360, AT5G35760, AT4G21910, AT3G29265, EMB2016, AT3G10190, PUB4, ABCG21, AT1G79170, SWEET17, AT4G16330, AT1G72960, AT1G36890, PRK, AT1G19290, AT1G33200, VCL1, WRKY29,
AT3G21320, AT5G12050, AT5G52700, AtCDC48B, AT1G66860, ICK3, AT5G35580, THX, ELO3, AT2G37100, AT1G13340, NKS1, AT5G28637, MOD1, XTH14, AT1G55650, AT2G18750, AT2G10256, AT2G01210, GRF1, AT1G65342, AT5G05720, AT2G15510, BGAL7, MLP328,
AT4G39675, AT2G25570, AT1G13380, AT1G51290, AT3G12545, ATB BETA, AT4G14226, AT4G36120, AT5G32440, AGO10, AT5G62830, AT5G43100, PIN7, CTEXP, NRPB8B, CUL4, AT3G58600, BCAT7, TRM15, HB32, AT4G22310, FLA15, PLT1, ASPG1, AT2G32785,
AT3G22290, scpl30, CAS1, URO, AT1G02490, AT2G38465, AT4G30993, AT2G24513, G6PD6, Haspin, GSA2, AT3G49930, IQD7, CZF1, AT2G20723, emb2735, AT3G29779, AHBP-1B, MTO3, ARG1, AT3G22910, AT3G28685, AT3G14395, AT5G62460, AT4G36925,
AT2G44210, AT3G26450, AT1G73350, RIC10, AT1G65270, AT4G15080, CLL2, AT2G16895, AT4G06599, AT1G47655, AT5G01430, AT4G25550, RTFL16, AT1G77060, UBL5, AT4G12810, AT1G63530, SDN2, AT2G31790, AT3G12012, AT1G71360, AT3G22220, AT2G23700, AT4G36945, AT4G16465,
TRM30, AT5G29015, AT3G07260, AT5G27010, AT3G49300, AT5G23460, AT3G26950, AT1G33910, AT3G57820, AT1G72880, AT3G52748, AT1G21528, Cpn60alpha2, AT1G09040, AT5G67120, AT1G20816, AT3G30841, AT5G53500, ADF5, MLO14, AT2G06280, AT1G16640, CPK18, AT5G18720, AT1G07040,
TFL2, AT1G25530, SQE3, AT2G04041, AT4G19829, AT2G34340, AT3G42656, RUG1, AT3G55420, MPL1, SWEET14, PDIL5-1, LPR2, AT3G03670, AT1G53366, AT3G48710, RTFL8, ASP2, REF6, CLPB4, AT3G52220, AT5G33259, AT1G15670, ACBP3, AT3G02490,
APC7, AT4G30470, AT1G20823, PDF1B, TRM19, AT2G30620, SRS2, AT5G11470, CRF12, AT2G37290, AT3G28830, AT3G21945, AT1G15490, AT3G47400, AT4G12790, AT5G46300, GSL04, HKT1, FLA16, VTE5, AT3G44093, AT1G48230, AT4G32105, AT3G05760, SGR5,
AT1G06470, NAT8, AT2G03822, AT1G77830, AT2G19120, AT1G50970, AT4G22430, AT4G10695, AT3G56820, AT1G35513, AT5G29029, AT4G08910, CYP707A3, AT4G39840, LTP, AGG3, ILP1, AT2G01460, MYB52, AT5G58330, SHOT1, CIPK3, AT5G37740, AT1G51175, AT2G27130,
AT3G21770, AT1G73066, SOS2, AT4G37022, AT3G59670, ANNAT7, AT4G08136, AT1G09812, SSI2, MIRO1, YUC2, RVE1, AT3G11420, CBL, BCE2, AT1G32337, AT5G20260, AT3G10990, AT5G42560, NLP7, AT1G51745, AKR4C10, AT1G12665, MMH-1, AT3G07010,
AT2G03750, PUB29, AT3G19515, AT1G57710, MT1A, AT3G62560, AT1G21000, AT1G68330, MIR447a, AT2G21080, WRKY8, SADHU2-1, LHY, AT1G03040, AT2G37480, AT1G43570, AT5G44416, AT2G35280, AT5G61190, AT2G24470, AT2G03650, AT4G34555, AT3G51070, AT4G32360, LUL3,
AT3G28430, AT4G00305, AT3G04660, AT3G59210, MIR163, NRPB9A, MIR172a, CLE16, AT3G25450, AT1G72720, AT1G61750, RSH2, SGB1, AT3G28915, AT4G04680, CBL10, AT2G10975, AT4G39900, AT4G33960, CYP97B3, AT1G69252, AT5G21950, AT1G35630, AT5G01365, AT1G50000,
TCP3, AT5G11560, AT5G08500, LUP1, AT5G67460, AT4G09070, AT2G04090, AT4G38401, AT1G69485, BCA3, AT5G27530, EBS3, BBX31, AT2G23985, AT1G76460, AT4G39753, AT1G11960, AT5G66310, AT5G66607, CA1, GSNAP, AT4G04601, GRP17, AKINBETA1, AT4G37380,
AT5G12010, SCL33, AT5G23340, AT4G32330, AT5G28690, AT1G58025, AT5G28897, AT3G57340, AT5G26345, CYP94B3, AT3G30393, POL, AT1G60120, AT3G15610, AT1G62070, AT5G53880, AT5G63630, AT3G03290, UMAMIT24, AT5G03435, AT2G44090, AT3G28770, RHS6, MIR405a, AT2G44940,
AT2G40004, AT3G43610, AGP7, GSTU12, MIR781a, PFD5, AT4G35840, AT5G20970, AT3G22080, AT4G01575, AT1G51200, PLL4, AT3G07700, LOX6, AT4G33180, AT2G19920, scpl20, RPL23AB, AT3G23605, CESA2, ARABIDILLO-2, AT3G15380, PFA-DSP2, AT2G42520, AT2G27680,
AT2G04250, AT5G17570, AT5G22930, TCH4, AT3G24210, BRX-LIKE3, AT5G06610, AT3G47070, AT1G33450, AT5G44470, AT3G51280, AT5G14530, AT3G04130, AT5G19750, AT5G47980, AT5G14880, AT1G29357, AT2G31810, AT4G31140, AT1G21350, AT1G44890, AT4G08039, AT4G18810, TBL19, AT5G64572,
ANL2, AT1G19230, AT3G10930, CYCH;1, SULTR1;2, AT1G49840, HA8, AT5G60470, PECT1, AT3G15351, RR12, MAP65-5, AT1G33770, AT3G14205, AT4G29650, MBD7, ERL1, AT2G16670, AT5G57510, AT1G67105, AT1G58420, AT1G55950, CENP-C, AT5G52670, AT5G60400,
AT5G28700, AT3G57450, AT5G20460, SVR7, CSLE1, AT3G04500, scpl47, EDA9, AT1G67000, AT5G04780, AT1G14640, AT3G14740, GSR2, AT1G66320, ILA, TTG2, IDL4, AT3G55240, AT5G23235, AT2G28790, AT1G01930, CDC48, WRKY4, AT5G20940, AT3G61310,
EXT13, AT3G09970, AT2G03570, AT3G05340, AT2G25150, AT1G52060, AT1G29160, AT5G22560, AT5G17070, XND1, TGA6, MIR166e, AT1G33709, CSI1, AT2G45850, AT1G05280, AT1G70390, MCA1, SDE5, AT1G14250, AT5G03890, AT5G51190, AT1G27660, ERDL6, CYCD3;1
